# Acquired long QT syndrome

Organism: Homo sapiens
Source: DisGeNET, all sources
Class: Disease or Syndrome

Score 0.1 to 0.3 (1):
- KCNH2 (potassium voltage-gated channel subfamily H member 2)

Score below 0.1, mostly text-mined (13):
SCN5A, KCNQ1, ALG10, ALG10B, AGT, IL6, ABCB1, PIK3CA, PIK3CB, PIK3CD, PIK3CG, TRIM21, LINC01672

UMLS: C2732979
